GO term: host-mediated suppression of viral genome replication
Species: Mus musculus
Database: Gene Ontology annotations
Description: A process in which a host organism interferes with, inhibits or disrupts viral genome replication.
Identifier: GO:0044828
Synonyms: negative regulation by host of viral genome replication
Parent terms: is a host-mediated perturbation of viral process
Regulates: negatively regulates viral genome replication
Aspect: biological process
Evidence codes: IDA direct assay; IEA electronic annotation; ISO sequence orthology

Genes annotated directly (1):
- Eif2ak4 (eukaryotic translation initiation factor 2 alpha kinase 4): involved in, IDA PMID:16601681

Genes annotated directly: involved in, ISO (5):
Ppp1r15a Vapb Ccl8 Smc5 Ccnk

Genes annotated directly: involved in, IEA; ISO (6):
- Ltf (lactotransferrin)
- Prkn (parkin RBR E3 ubiquitin protein ligase)
- Smc6 (structural maintenance of chromosomes 6)
- Vapa (vesicle-associated membrane protein, associated protein A)
- Zc3h12a (zinc finger CCCH type containing 12A)
- Znrd2 (zinc ribbon domain containing 2)
